Organism: Homo sapiens
Source: miEAA, NPInter mature

microRNAs (1):
hsa-miR-670-5p

microRNA set: RP3-446N13.1
